M1 macrophage, Bone marrow
Mus musculus, CellMarker 2.0

Cell Ontology: CL:0000863
Papers: The ATP-Binding Cassette Gene ABCF1 Functions as an E2 Ubiquitin-Conjugating Enzyme Controlling Macrophage Polarization to Dampen Lethal Septic Shock. Immunity 2019 (PMID 30770245) | Mannose receptor (CD206) activation in tumor-associated macrophages enhances adaptive and innate antitumor immune responses. Science translational medicine 2020 (PMID 32051227) | High-throughput phenotypic screen and transcriptional analysis identify new compounds and targets for macrophage reprogramming. Nature communications 2021 (PMID 33536439)
Tissue: Bone marrow
Condition: normal

Marker genes (6):
- Cd86 (CD86 antigen): experiment (PMID 30770245, 32051227)
- Cxcl2 (C-X-C motif chemokine ligand 2): experiment (PMID 33536439)
- d MHC-II: experiment (PMID 30770245)
- Il1b (interleukin 1 beta): experiment (PMID 33536439)
- Nos2 (nitric oxide synthase 2, inducible): experiment (PMID 33536439)
- Tnf (tumor necrosis factor): experiment (PMID 33536439)
